Organism: Mus musculus
Source: miEAA, miRWalk GO mature

microRNAs (2):
mmu-miR-362-5p, mmu-miR-9-5p

microRNA set: GO0009156 ribonucleoside monophosphate biosynthetic process
